# ataxia-telangiectasia-like disorder 2

Organism: Homo sapiens
Source: Alliance of Genome Resources disease annotations
Evidence codes: IAGP association of genotype and phenotype

An autosomal recessive cerebellar ataxia that is characterized by developmental delay, ataxia, and sensorineural hearing loss and that has material basis in homozygous mutation in the PCNA gene on chromosome 20p12.

Associated genes (1):
- PCNA (proliferating cell nuclear antigen): implicated, IAGP

Identifier: DOID:0081385
Synonyms: ATLD2; PCNA-related condition; PCNA-related progressive neurodegenerative photosensitivity syndrome
Parent terms: is a Ataxia Telangiectasia Like Disorder
